Organism: Xenopus laevis
Source: Gene Ontology annotations
Aspect: molecular function
Evidence codes: IEA electronic annotation; ISS sequence or structural similarity

Genes annotated directly (3):
- slc15a2.L (solute carrier family 15 member 2 L homeolog): enables, IEA
- slc15a2.S (solute carrier family 15 member 2 S homeolog): enables, IEA
- slc15a4.L (solute carrier family 15 member 4 L homeolog): enables, ISS

GO term: dipeptide transmembrane transporter activity
Enables the transfer of a dipeptide from one side of a membrane to the other. A dipeptide is a combination of two amino acids linked together by a peptide (-CO-NH-) bond.
Identifier: GO:0071916
Parent terms: is a oligopeptide transmembrane transporter activity
